PRKX
Homo sapiens, Harmonizome dataset KEA Substrates of Kinases

protein kinase, X-linked. This gene encodes a serine threonine protein kinase that has similarity to the catalytic subunit of cyclic AMP dependent protein kinases. The encoded protein is developmentally regulated and may be involved in renal epithelial morphogenesis. This protein may also be involved in macrophage and granulocyte maturation. Abnormal recombination between this gene and a related pseudogene on chromosome Y is a frequent cause of sex reversal disorder in XX males and XY females. Pseudogenes of this gene are found on chromosomes X, 15 and Y. [provided by RefSeq, Feb 2010] (NCBI Entrez Gene Database, 5613)

Link: http://www.ncbi.nlm.nih.gov/gene/5613
Set type: kinase
Association: substrate-kinase associations from low-throughput or high-throughput phosphoproteomics data
Measurement: association by data aggregation

Genes (2):
PKD1, SMAD6
